# organic acid transport

Organism: Homo sapiens
Source: Harmonizome dataset GO Biological Process Annotations 2015
Set type: biological process

The directed movement of organic acids, any acidic compound containing carbon in covalent linkage, into, out of or within a cell, or between cells, by means of some agent such as a transporter or pore. (Gene Ontology, GO_0015849)

Genes (234):
MFSD2A, ACACA, SLC66A1, SLC7A8, SLC17A8, ACSL6, SLC10A3, SLC1A2, RAB3A, SLC7A9, PPFIA2, MYO6, SLC7A2, SLC36A1, PLA2G5, FABP6, AQP9, ABCC2, ACACB, SLC26A8, SLC36A3, SLC27A1, SLC19A2, SLC10A1, SLC17A6,
AQP8, PNPLA8, ANXA1, SLC25A1, SLC46A1, EMB, LCN12, CPT1A, PRKAB2, PDPN, SLC3A2, SLC38A6, SLC22A12, SLC25A10, ALB, MIP, DRD2, ACE, SLC38A7, SLC22A6, ABCD1, SNAP25, SYT1, SLC27A5, GLS,
BDKRB2, SLC6A17, SLC35D1, SLC15A4, GOT2, PPARD, SERINC2, CPT2, GIPC1, CROT, SLC32A1, SLC25A32, SLC6A18, SLC51B, SLCO1B1, PPARA, SLC16A12, BAAT, GRM2, ABCC3, SLC38A5, SLC5A6, AKR1C1, CACNB4, SLC7A5,
PLA2G1B, SLC36A4, PPFIA3, SLC38A1, SLC22A16, NTRK2, NHERF1, SERINC5, SLCO1B3, SLC13A3, FOLR3, SLC6A20, SLC11A1, SLC7A4, ABCB11, SLC27A2, SLC38A8, SLC16A14, SLC51A, SLC7A7, SLC38A3, SLC27A4, SLC6A7, SLC1A7, AKR1C4,
SLC16A13, MPC1, SLC38A9, SLC22A5, SLC36A2, SLC25A22, SLC6A6, SLC10A2, SLC6A11, SLC22A13, SLC25A11, TRPC4, GLS2, SLC1A5, PRKAA2, SLC26A1, PEX3, CPT1B, SLC38A4, SLC6A12, SERINC3, SLC6A5, PRAF2, SLC7A1, SLC16A11,
SLC16A5, SLC43A2, PDZK1, RIMS1, STXBP1, VAMP2, PPFIA1, BDNF, SLCO1A2, SLC22A4, ACSL3, SLC10A6, SLC7A3, FOLR2, XK, SLC25A17, SLC16A3, PLA2G4F, SLC17A7, SLC6A8, CTNS, FOLR1, DRD4, SLC43A1, SPX,
CD36, SLC6A15, SLC7A14, SLC17A5, SLC16A8, SLC1A1, SLC10A4, CACNA1A, SLC23A1, SLC25A20, PPARG, ACSL1, SLC19A1, SLC38A10, ARL6IP5, SLC7A6, KISS1R, NFKBIE, SLC16A1, SLC25A26, SLC7A11, CLN3, SERINC1, LCN1, SLC6A1,
SLC17A3, PLA2G4A, SLC1A3, APBA1, MPC1L, SLC7A13, UNC13B, SLC16A7, APOE, FABP3, SLC10A5, SLC26A6, PLIN2, SLC23A2, ATP8B1, SLC13A2, PSEN1, SLC25A15, STX1A, DRD3, KCNJ10, SLC16A9, FABP1, SLC16A6, SH3BP4,
MPC2, SLC6A19, SLC27A6, SLC1A6, CLN8, SLC6A14, NMUR2, STARD10, SLC1A4, ACSL4, SLC22A9, SLC38A2, HTT, SLC13A5, NMB, SLCO2A1, SLC16A2, AGXT, SLC26A7, CPLX1, TSPOAP1, SLC7A10, SLC25A12, SLC16A10, SLC16A4,
SLC6A9, OCA2, PRKAG2, PPFIA4, SLC6A13, SLC38A11, SFXN5, SLC25A13, SLC3A1

Link: http://amigo.geneontology.org/amigo/term/GO:0015849
